Organism: Homo sapiens
Source: Probes & Drugs

Targets (4):
- CTSK (cathepsin K): biochemical pActivity 9.1
- CTSL (cathepsin L): biochemical pActivity 7.89
- CTSS (cathepsin S): biochemical pActivity 7.27
- CTSB (cathepsin B): biochemical pActivity 5.52

Compound: PD084968
